Organism: Mus musculus
Source: Mouse Genome Informatics, Mammalian Phenotype annotations of single-gene genotypes

Genes whose perturbation gives this phenotype (2):
- Ly6a (lymphocyte antigen 6 family member A): Ly6a<tm1Pmf>/Ly6a<tm1Pmf> PMID:12732718
- Naca (nascent polypeptide-associated complex alpha polypeptide): Naca<tm1.1Star>/Naca<tm1.1Star> PMID:19884350

Phenotype: decreased osteoid volume
reduction in the amount of space occupied by newly formed organic bone matrix secreted by osteoblasts
Identifier: MP:0010927
Synonyms: decreased prebone tissue volume; reduced osteoid volume; reduced prebone tissue volume
Parent terms: is a abnormal osteoid volume
